# hsa-miR-877

Organism: Homo sapiens
Source: Harmonizome dataset TargetScan Predicted Nonconserved microRNA Targets
Set type: microRNA
Association: target gene-microRNA associations predicted using nonconserved miRNA seed sequences
Measurement: association by computational motif search

microRNA 877. microRNAs (miRNAs) are short (20-24 nt) non-coding RNAs that are involved in post-transcriptional regulation of gene expression in multicellular organisms by affecting both the stability and translation of mRNAs. miRNAs are transcribed by RNA polymerase II as part of capped and polyadenylated primary transcripts (pri-miRNAs) that can be either protein-coding or non-coding. The primary transcript is cleaved by the Drosha ribonuclease III enzyme to produce an approximately 70-nt stem-loop precursor miRNA (pre-miRNA), which is further cleaved by the cytoplasmic Dicer ribonuclease to generate the mature miRNA and antisense miRNA star (miRNA*) products. The mature miRNA is incorporated into a RNA-induced silencing complex (RISC), which recognizes target mRNAs through imperfect base pairing with the miRNA and most commonly results in translational inhibition or destabilization of the target mRNA. The RefSeq represents the predicted microRNA stem-loop. [provided by RefSeq, Sep 2009] (NCBI Entrez Gene Database, 100126314)

Genes (328):
BAZ1A, PDCL3, LMBRD1, CFHR5, RUBCN, TMCC2, DEPDC4, TTC14, SUSD5, OCSTAMP, KTI12, FGB, GALR1, DKK2, KRR1, DDO, C15orf40, ATP8A1, VPS33A, GXYLT1, SUZ12, OSTC, ATP7B, ZFYVE26, GINS4,
ALDH5A1, ANO6, PTCHD4, TSPAN31, KRTAP4-9, PTH2R, ZNF596, KRTAP4-8, ZPR1, PRPS2, STYK1, PLEKHA3, KRTAP4-11, TDRD1, GDPD1, GLDC, BTD, PIP, RFTN2, TUBB2A, CXorf38, PLEKHB1, TRIM10, STXBP3, SUCNR1,
ASTN2, FOXD4, NBPF3, ZNF169, ITM2B, TMEM144, NBPF15, CDCA8, CIP2A, CLEC7A, NBPF11, ETFRF1, PNPO, GNAZ, RASGEF1B, POLQ, UBIAD1, ADM2, REEP1, APOBEC4, RNASE7, ATP2B1, TNFRSF17, CDO1, ODAPH,
MED8, FOXD4L1, ZDHHC15, CCNA2, CTPS1, TREM1, GINS2, CAMLG, MAT1A, ATP8B3, DYNLT1, SEMA6D, ADGRL3, IQCJ, BTN1A1, METTL14, CLEC14A, LOX, UNC13C, ZNF626, GPX1, NSF, FOXD4L5, SERF2, FOXD4L6,
ATXN10, ORAI1, SERPINB9, TRMT6, EP400, MAP7D3, LYSMD4, FOXD4L4, FOXD4L3, C5orf47, RRN3, FRMD3, LUZP4, FAM161A, GOLGA1, PLEKHH2, GCLC, VPS41, NMNAT1, ZNF346, RAC1, TMX4, PREPL, ZNF33A, BIVM-ERCC5,
ERCC5, C3orf18, DFFA, LAGE3, GRAMD2A, CLEC16A, TMEM41A, TSR2, ELAC2, PML, ZNF585B, CEP44, PLAC4, KRTAP4-2, STK17B, HCFC2, ZNF566, ESRP1, ZNF689, NDUFB8, ZC3H12B, NME4, ODF2, ZNRF1, OCRL,
C4orf33, PLA2G3, FGF14, RCHY1, HLA-DRA, CCN5, DTNBP1, C8orf58, NUFIP1, SLC25A21, SELENON, SPOUT1, EDARADD, VWA5A, CNTLN, AMD1, UNC5B, KCTD18, ZNF615, SLC22A13, BATF3, KRIT1, CDH19, TRPA1, GPR153,
PLPP6, ABHD10, MMRN1, PLRG1, CTBS, ACBD3, LEP, TLL2, GNB4, ATP11B, MMACHC, RORC, FSD1L, SORBS3, NAV1, TM4SF1, NKAIN3, BCAS1, FEV, CLDN18, RIPOR2, EFNA5, GCFC2, AFF3, PRMT2,
ELAPOR1, TMEM50B, TMBIM6, COL6A5, TP53I11, LMBRD2, OLFML3, VNN1, STARD7, ZNF195, RTL8B, ALDOB, UQCRC1, ACHE, PTPRG, XDH, PHF14, TAB3, BCO2, RAD23B, DENND6A, KIF6, ZNF782, METTL13, CTTNBP2,
SYNPO, PDPN, ITCH, XBP1, C2orf81, KCTD2, GABRG2, MAN1A1, MPPED2, NUP98, ARMCX1, BCAP29, TGFA, ZNF519, EXTL2, ZNF607, GABRB2, SC5D, WFDC1, ATP2C1, CDCP1, AQP3, ENDOU, NDST3, RNF168,
SKA2, LMAN1, ATP6V0A2, DYRK1A, CUL4A, RO60, MTTP, GPX6, ESYT3, YAP1, KCNJ15, THTPA, ZNF317, PRDM1, CD302, IL2RA, ZBTB41, MACC1, LY75-CD302, OTOR, IPMK, VCF2, BRINP3, WDHD1, PHF21A,
C17orf67, CDKL2, MAP2K4, BFAR, PCMTD1, AMER1, CNTN3, SEC63, PGPEP1, CSF1R, MAML2, RNF111, ACP3, AGL, SEPSECS, WASL, EPS15, HAUS6, IRS2, NRG4, ZWILCH, CENPF, ING1, IL17RE, ZBTB1,
FCGR3B, MAPK8IP2, PDE12, CELF1, AKAP11, LUC7L2, GNRHR, KLHL24, FBXW8, NELL2, RHOQ, MN1, PAPPA2, HERC3, TTC13, KCNT1, CYB561, ZC2HC1A, SAMHD1, DCAF17, NEFL, KLF8, IL20RA, SLC9A6, CBX4,
OR4N4, STAMBP, NAV3

Link: http://www.targetscan.org/cgi-bin/targetscan/vert_70/targetscan.cgi?mirg=hsa-miR-877
